Organism: Homo sapiens
Source: Enrichr library Rummagene transcription factors
Set type: gene sets mined from supplementary tables of open-access papers
Resource: https://rummagene.com/

Genes (171):
GRB2, IFNA2, SGPP1, UGT1A10, PIDD1, IFNA6, IFNA14, ITGA3, CLDN20, FTCD, ACTG1, GOT1, IFNA5, VPS37D, ALDH9A1, POLE2, RNASE3, ALG10, DSC2, B3GALT1, RAD54B, GAA, COX5B, EXTL2, IL2,
AXIN2, GALNT17, SARDH, TAF6L, IKBKB, UGT2B7, GRIA2, POLR3C, HLA-DQA2, ALG10B, AKT3, OGDHL, BID, MAT2A, ATP6V0A4, ADH5, IFNA16, KRAS, BRAF, LDHA, C8G, RNASE2, COX7B, STX18, CDK4,
PTGS2, IFNA17, HLA-DMA, OR2L8, PLA2G12A, AK4P3, PYGL, CCL15, MAP2K2, BUB1B-PAK6, ACOX2, IFNA1, HMGCS2, VAV2, CD19, ADCY3, HSD17B7, IFNA8, POLR2A, AK4, CSNK1E, UGT2B10, FLT1, OR2L5, CCL23,
ASH1L, NPY5R, INPP5K, NCOR2, AKT2, PIGC, TGFB2, UGT2A3, MAPK13, PKLR, MAP3K7, APAF1, IFNA10, PLPP2, PTGS1, UGT2B17, NFKB2, UGT2B28, TPTEP2-CSNK1E, PDX1, IQGAP1, PAK6, GSTA1, PLA2G10, GSTM1,
FGFR2, CD81, GSTA5, UGT1A9, ABCA12, SPHK1, NME3, SYNJ1, TKTL1, AKT1, OR2L2, CD3E, UGT2B11, PSMD3, WNT9A, ENO1, MLYCD, VARS1, FCGR2A, RPL27, PLRG1, GSTM5, F12, PDPK2P, C1QA,
ATP6V1F, NEIL3, UGT1A7, ALDOA, PIK3R5, MAPK3, TUBB2A, SMAD3, PLA2G2A, IFNA13, UGT2B4, CTBP2, UBR5, OR2L3, GSTA2, UGT1A8, ITGA11, NRAS, KCNQ1, MAPK1, HLA-DQA1, PIKFYVE, ALDH3B2, PFN2, PPOX,
SKP1, LPL, ATP5PD, PYCR1, DLD, TSC1, HK1, UGT2B15, MYLK, MCM7, ITGA5, IFNA21, TAS2R4, NODAL, GSTA3, SKP2, IFNA7, PDPK1, RAB11B, IFNA4, RXRG

Gene list: PMC10119310-41598 2023 33059 MOESM4 ESM.xlsx-KEGG-geneset-NFKB1 NFKB1
Study: PMC10119310
